# IKZF2

Organism: Homo sapiens
Source: Harmonizome dataset Pathway Commons Protein-Protein Interactions
Set type: interacting protein
Association: protein-protein associations from low-throughput or high-throughput protein-protein interaction data
Measurement: association by data aggregation

IKAROS family zinc finger 2 (Helios). This gene encodes a member of the Ikaros family of zinc-finger proteins. Three members of this protein family (Ikaros, Aiolos and Helios) are hematopoietic-specific transcription factors involved in the regulation of lymphocyte development. This protein forms homo- or hetero-dimers with other Ikaros family members, and is thought to function predominantly in early hematopoietic development. Multiple transcript variants encoding different isoforms have been found for this gene, but the biological validity of some variants has not been determined. [provided by RefSeq, Jul 2008] (NCBI Entrez Gene Database, 22807)

Genes (146):
- ACADM (acyl-CoA dehydrogenase medium chain)
- ADH5 (alcohol dehydrogenase 5 (class III), chi polypeptide)
- ADNP (activity dependent neuroprotector homeobox)
- AMOTL2 (angiomotin like 2)
- ARID4A (AT-rich interaction domain 4A)
- ARID4B (AT-rich interaction domain 4B)
- ARID5B (AT-rich interaction domain 5B)
- ARSB (arylsulfatase B)
- ASPM (assembly factor for spindle microtubules)
- ATAD3B (ATPase family AAA domain containing 3B)
- BBX (BBX high mobility group box domain containing)
- BCL11A (BCL11 transcription factor A)
- BCL11B (BCL11 transcription factor B)
- BEND3 (BEN domain containing 3)
- BRMS1 (BRMS1 transcriptional repressor and anoikis regulator)
- BRMS1L (BRMS1 like transcriptional repressor)
- CAVIN1 (caveolae associated protein 1)
- CAVIN3 (caveolae associated protein 3)
- CDK2AP1 (cyclin dependent kinase 2 associated protein 1)
- CDYL (chromodomain Y like)
- CEP170 (centrosomal protein 170)
- CHD3 (chromodomain helicase DNA binding protein 3)
- CHD4 (chromodomain helicase DNA binding protein 4)
- CNMD (chondromodulin)
- CSNK2A1 (casein kinase 2 alpha 1)
- CSNK2B (casein kinase 2 beta)
- CSPP1 (centrosome and spindle pole associated protein 1)
- CTBP1 (C-terminal binding protein 1)
- DNTTIP1 (deoxynucleotidyltransferase terminal interacting protein 1)
- DOCK7 (dedicator of cytokinesis 7)
- EHMT2 (euchromatic histone lysine methyltransferase 2)
- EMSY (EMSY transcriptional repressor, BRCA2 interacting)
- ERBIN (erbb2 interacting protein)
- ESD (esterase D)
- GATAD1 (GATA zinc finger domain containing 1)
- GATAD2A (GATA zinc finger domain containing 2A)
- GATAD2B (GATA zinc finger domain containing 2B)
- GSE1 (Gse1 coiled-coil protein)
- HDAC1 (histone deacetylase 1)
- HDAC2 (histone deacetylase 2)
- HDAC4 (histone deacetylase 4)
- HDAC5 (histone deacetylase 5)
- HDIP1 (HDAC and MIER1 interacting protein 1)
- HMG20A (high mobility group 20A)
- HMG20B (high mobility group 20B)
- HOXA1 (homeobox A1)
- HSPA8 (heat shock protein family A (Hsp70) member 8)
- IDH2 (isocitrate dehydrogenase (NADP(+)) 2)
- IK (IK cytokine)
- IKZF1 (IKAROS family zinc finger 1)
- IKZF3 (IKAROS family zinc finger 3)
- IKZF4 (IKAROS family zinc finger 4)
- IKZF5 (IKAROS family zinc finger 5)
- IL4R (interleukin 4 receptor)
- ING1 (inhibitor of growth family member 1)
- ING2 (inhibitor of growth family member 2)
- IQCE (IQ motif containing E)
- KDM1A (lysine demethylase 1A)
- KDM5A (lysine demethylase 5A)
- KIF25 (kinesin family member 25)
- KNDC1 (kinase non-catalytic C-lobe domain containing 1)
- KPNA1 (karyopherin subunit alpha 1)
- KPNA3 (karyopherin subunit alpha 3)
- KPNA4 (karyopherin subunit alpha 4)
- KPNA6 (karyopherin subunit alpha 6)
- LMNA (lamin A/C)
- LMO7 (LIM domain 7)
- LRPPRC (leucine rich pentatricopeptide repeat containing)
- MAX (MYC associated transcriptional regulator X)
- MBD2 (methyl-CpG binding domain protein 2)
- MBD3 (methyl-CpG binding domain protein 3)
- MFGE8 (milk fat globule EGF and factor V/VIII domain containing)
- MICALL2 (MICAL like 2)
- MIDEAS (mitotic deacetylase associated SANT domain protein)
- MIER1 (MIER1 transcriptional regulator)
- MIER2 (MIER family member 2)
- MIER3 (MIER family member 3)
- MIPEP (mitochondrial intermediate peptidase)
- MLH3 (mutL homolog 3)
- MTA1 (metastasis associated 1)
- MTA2 (metastasis associated 1 family member 2)
- MTA3 (metastasis associated 1 family member 3)
- MYC (MYC proto-oncogene, bHLH transcription factor)
- NAV2 (neuron navigator 2)
- NLRX1 (NLR family member X1)
- NOTCH1 (notch receptor 1)
- NRF1 (nuclear respiratory factor 1)
- NRXN3 (neurexin 3)
- PABIR2 (PABIR family member 2)
- PDZD2 (PDZ domain containing 2)
- PFDN2 (prefoldin subunit 2)
- PFDN5 (prefoldin subunit 5)
- PFDN6 (prefoldin subunit 6)
- PHF12 (PHD finger protein 12)
- PHF21A (PHD finger protein 21A)
- PTPN14 (protein tyrosine phosphatase non-receptor type 14)
- PWWP2A (PWWP domain containing 2A)
- RAB11FIP5 (RAB11 family interacting protein 5)
- RB1 (RB transcriptional corepressor 1)
- RBBP4 (RB binding protein 4, chromatin remodeling factor)
- RBBP7 (RB binding protein 7, chromatin remodeling factor)
- RCOR1 (REST corepressor 1)
- RCOR2 (REST corepressor 2)
- RCOR3 (REST corepressor 3)
- RERE (arginine-glutamic acid dipeptide repeats)
- RIMS2 (regulating synaptic membrane exocytosis 2)
- RIN3 (Ras and Rab interactor 3)
- ROBO2 (roundabout guidance receptor 2)
- RREB1 (ras responsive element binding protein 1)
- SAP130 (Sin3A associated protein 130)
- SAP30 (Sin3A associated protein 30)
- SAP30L (SAP30 like)
- SCO2 (synthesis of cytochrome C oxidase 2)
- SDK1 (sidekick cell adhesion molecule 1)
- SEC31B (SEC31 homolog B, COPII component)
- SIN3A (SIN3 transcription regulator family member A)
- SIN3B (SIN3 transcription regulator family member B)
- SINHCAF (SIN3-HDAC complex associated factor)
- SPATA31E1 (SPATA31 subfamily E member 1)
- SPEG (striated muscle enriched protein kinase)
- SUDS3 (SIN3A corepressor complex component SDS3)
- TBL1XR1 (TBL1X/Y related 1)
- TNRC18 (trinucleotide repeat containing 18)
- TRERF1 (transcriptional regulating factor 1)
- TRMT61A (tRNA methyltransferase 61A)
- TTN (titin)
- TUBA4A (tubulin alpha 4a)
- TUT4 (terminal uridylyl transferase 4)
- UBA52 (ubiquitin A-52 residue ribosomal protein fusion product 1)
- UBC (ubiquitin C)
- VBP1 (VHL binding protein 1)
- WDR5 (WD repeat domain 5)
- XDH (xanthine dehydrogenase)
- XYLT1 (xylosyltransferase 1)
- ZBTB2 (zinc finger and BTB domain containing 2)
- ZMYM2 (zinc finger MYM-type containing 2)
- ZMYM3 (zinc finger MYM-type containing 3)
- ZMYND8 (zinc finger MYND-type containing 8)
- ZNF217 (zinc finger protein 217)
- ZNF512B (zinc finger protein 512B)
- ZNF516 (zinc finger protein 516)
- ZNF521 (zinc finger protein 521)
- ZNF592 (zinc finger protein 592)
- ZNF609 (zinc finger protein 609)
- ZNF687 (zinc finger protein 687)
- ZNF827 (zinc finger protein 827)

Link: http://www.ncbi.nlm.nih.gov/gene/22807
